Organism: Homo sapiens
Source: Harmonizome dataset InterPro Predicted Protein Domain Annotations
Set type: protein domain
Association: protein-protein domain associations by sequence similarity to domain signatures
Measurement: association by computational motif search

Genes (95):
- ADGRE1 (adhesion G protein-coupled receptor E1)
- ADGRE2 (adhesion G protein-coupled receptor E2)
- ADGRE3 (adhesion G protein-coupled receptor E3)
- ADGRE5 (adhesion G protein-coupled receptor E5)
- ADGRL4 (adhesion G protein-coupled receptor L4)
- BMP1 (bone morphogenetic protein 1)
- C1R (complement C1r)
- C1S (complement C1s)
- CCBE1 (collagen and calcium binding EGF domains 1)
- CD248 (CD248 molecule)
- CD93 (CD93 molecule)
- COMP (cartilage oligomeric matrix protein)
- CRB1 (crumbs cell polarity complex component 1)
- CRB2 (crumbs cell polarity complex component 2)
- CRELD1 (CRELD disulfide isomerase 1)
- CRELD2 (CRELD disulfide isomerase 2)
- CRTAC1 (cartilage acidic protein 1)
- CUBN (cubilin)
- DLK2 (delta like non-canonical Notch ligand 2)
- DLL1 (delta like canonical Notch ligand 1)
- DNER (delta/notch like EGF repeat containing)
- EDIL3 (EGF like and discoidin domains 3)
- EFEMP1 (EGF-like fibulin extracellular matrix protein 1)
- EFEMP2 (EGF-like fibulin extracellular matrix protein 2)
- EGF (epidermal growth factor)
- EGFL6 (EGF like domain multiple 6)
- EGFL7 (EGF like domain multiple 7)
- EGFL8 (EGF like domain multiple 8)
- EYS (EGF-like photoreceptor maintenance factor)
- F10 (coagulation factor X)
- F7 (coagulation factor VII)
- F9 (coagulation factor IX)
- FAT1 (FAT atypical cadherin 1)
- FAT3 (FAT atypical cadherin 3)
- FAT4 (FAT atypical cadherin 4)
- FBLN1 (fibulin 1)
- FBLN2 (fibulin 2)
- FBLN5 (fibulin 5)
- FBLN7 (fibulin 7)
- FBN1 (fibrillin 1)
- FBN2 (fibrillin 2)
- FBN3 (fibrillin 3)
- GAS6 (growth arrest specific 6)
- HEG1 (heart development protein with EGF like domains 1)
- HMCN1 (hemicentin 1)
- JAG1 (jagged canonical Notch ligand 1)
- JAG2 (jagged canonical Notch ligand 2)
- LDLR (low density lipoprotein receptor)
- LOC100996763
- LRP1 (LDL receptor related protein 1)
- LRP1B (LDL receptor related protein 1B)
- LRP2 (LDL receptor related protein 2)
- LRP4 (LDL receptor related protein 4)
- LRP8 (LDL receptor related protein 8)
- LTBP1 (latent transforming growth factor beta binding protein 1)
- LTBP2 (latent transforming growth factor beta binding protein 2)
- LTBP3 (latent transforming growth factor beta binding protein 3)
- LTBP4 (latent transforming growth factor beta binding protein 4)
- MASP1 (MBL associated serine protease 1)
- MASP2 (MBL associated serine protease 2)
- MEGF6 (multiple EGF like domains 6)
- MEGF8 (multiple EGF like domains 8)
- NCAN (neurocan)
- NELL1 (neural EGFL like 1)
- NELL2 (neural EGFL like 2)
- NID1 (nidogen 1)
- NID2 (nidogen 2)
- NOTCH1 (notch receptor 1)
- NOTCH2 (notch receptor 2)
- NOTCH3 (notch receptor 3)
- NOTCH4 (notch receptor 4)
- NPNT (nephronectin)
- OIT3 (oncoprotein induced transcript 3)
- PROC (protein C, inactivator of coagulation factors Va and VIIIa)
- PROS1 (protein S)
- SCUBE1 (signal peptide, CUB domain and EGF like domain containing 1)
- SCUBE2 (signal peptide, CUB domain and EGF like domain containing 2)
- SCUBE3 (signal peptide, CUB domain and EGF like domain containing 3)
- SLIT1 (slit guidance ligand 1)
- SLIT2 (slit guidance ligand 2)
- SLIT3 (slit guidance ligand 3)
- SNED1 (sushi, nidogen and EGF like domains 1)
- SUSD1 (sushi domain containing 1)
- SVEP1 (sushi, von Willebrand factor type A, EGF and pentraxin domain containing 1)
- THBD (thrombomodulin)
- THBS3 (thrombospondin 3)
- THBS4 (thrombospondin 4)
- TLL1 (tolloid like 1)
- TLL2 (tolloid like 2)
- TPO (thyroid peroxidase)
- UMOD (uromodulin)
- UMODL1 (uromodulin like 1)
- VCAN (versican)
- VLDLR (very low density lipoprotein receptor)
- VWCE (von Willebrand factor C and EGF domains)

Set: EGF-like calcium-binding, conserved site
Link: https://www.ebi.ac.uk/interpro/entry/IPR018097
